Organism: Caenorhabditis elegans
Source: WormBase anatomy annotations

Genes expressed here (6):
- ceh-6 (Homeobox protein ceh-6): WBPaper00004617
- cki-1 (Cyclin-dependent kinase inhibitor 1): WBPaper00003201
- mab-5 (Homeobox protein mab-5): WBPaper00001798
- nlp-26 (Neuropeptide-Like Protein): WBPaper00059670
- pig-1 (Maternal embryonic leucine zipper kinase): uncertain, WBPaper00027680
- ref-2 (Zinc finger transcription factor ref-2): WBPaper00005355

Structure: P8.a
descendent cell of P8, anterior
Identifier: WBbt:0006884
Parent terms: is a post-embryonic cell
